Compound: PD007101
Species: Homo sapiens
Database: Probes & Drugs

Targets (7):
- CCNE1 (cyclin E1): cellular pActivity 5.72
- CDK1 (cyclin dependent kinase 1): cellular pActivity 5.28
- CCNA2 (cyclin A2): biochemical pActivity 6.02
- CDK2 (cyclin dependent kinase 2): biochemical pActivity 6.02
- CDK5 (cyclin dependent kinase 5): cellular pActivity 5.36
- CCNB1 (cyclin B1): cellular pActivity 5.28
- CDK5R1 (cyclin dependent kinase 5 regulatory subunit 1): cellular pActivity 5.36
